Organism: Mus musculus
Source: DIANA-TarBase v9

Targets supported by HITS-CLIP (6):
Sfmbt1, Ube2k, Zfp958, Heg1, Rsl1d1, Sdad1

microRNA: mmu-miR-7089-3p
